microRNA set: muscle structure development
Species: Mus musculus
Database: miEAA, miRPathDB GO Biological process mature

microRNAs (3):
- mmu-miR-2861
- mmu-miR-135b-5p
- mmu-miR-135a-5p
